Organism: Nakaseomyces glabratus CBS 138
Source: Gene Ontology annotations
Aspect: cellular component
Evidence codes: IEA electronic annotation

Genes annotated directly (2):
- CAGL0K08404g: part of, IEA
- CAGL0J03168g: part of, IEA

GO term: exocyst
A vesicle tethering complex peripherally associated with the plasma membrane that determines where vesicles dock and fuse. At least eight complex components are conserved between yeast and mammals.
Identifier: GO:0000145
Synonyms: exocyst complex; Sec6/8 complex
Parent terms: is a vesicle tethering complex; part of cell cortex
